Organism: Homo sapiens
Source: Harmonizome dataset CTD Gene-Chemical Interactions
Set type: chemical
Association: gene-chemical associations by manual literature curation
Measurement: association by literature curation

Genes (10):
CA1 CA2 CA3 DRD1 FOS GFAP IFNG MAOB SLC1A1 TH

Gene set: zonisamide
A 1,2-benzoxazole compound having a sulfamoylmethyl substituent at the 3-position. (Chemical Entities of Biological Interest Ontology, CHEBI_10127)
Link: http://ctdbase.org/detail.go?type=chem&acc=C022189
